Disease: combined oxidative phosphorylation deficiency 5
Species: Rattus norvegicus
Database: Alliance of Genome Resources disease annotations
Description: A combined oxidative phosphorylation deficiency characterized by severe hypotonia, lactic academia and congenital hyperammonemia that has material basis in homozygous or compound heterozygous mutation in the MRPS22 gene on chromosome 3q23.
Identifier: DOID:0111473
Synonyms: COXPD5; hypotonia with lactic acidemia and hyperammonemia
Parent terms: is a autosomal recessive disease; is a combined oxidative phosphorylation deficiency
Evidence codes: IEA electronic annotation

Associated genes (1):
- Mrps22 (mitochondrial ribosomal protein S22): implicated via orthology, IEA based on MRPS22 (Hsa)
